Organism: Mus musculus
Source: CellMarker 2.0
Tissue: Spleen
Condition: normal

Marker genes (3):
- Fas (Fas cell surface death receptor): experiment (PMID 19716372)
- GL7: experiment (PMID 19716372)
- Ighd (immunoglobulin heavy constant delta): reported as IgD; experiment (PMID 19716372)

Cell type: Germinal center B cell, Spleen
Cell Ontology: CL:0000844
Papers: Cloning and expression of murine Ig genes from single B cells. Journal of immunological methods 2009 (PMID 19716372)
